vitamin B6 catabolic process
Bos taurus, Gene Ontology annotations

The chemical reactions and pathways resulting in the breakdown of any of the vitamin B6 compounds; pyridoxal, pyridoxamine and pyridoxine and the active form, pyridoxal phosphate.

Identifier: GO:0042820
Synonyms: vitamin B6 breakdown; vitamin B6 catabolism; vitamin B6 degradation
Parent terms: is a water-soluble vitamin catabolic process; is a vitamin B6 metabolic process; is a pyridine-containing compound catabolic process
Child terms with annotated genes: pyridoxal 5'-phosphate catabolic process (1)
Aspect: biological process
Evidence codes: IEA electronic annotation

Genes annotated directly (1):
- PDXP (pyridoxal phosphatase): involved in, IEA
